Gene set: GOMF_PHOSPHATASE_ACTIVITY
Species: Homo sapiens
Database: MSigDB 2026.2.Hs, GO molecular function
Description: phosphatase activity
Exact source: GO:0016791

Members (274):
NT5E, PTPN22, SGPP1, PGP, CTDSP2, PTPN9, PPTC7, PDP2, NT5DC1, ATP1A2, MDP1, PTPA, PLPP7, PTPN1, PHOSPHO1, ENPP1, DUSP26, PHPT1, ACP5, PTPN23, INPP5D, MTMR1, ENOPH1, SACM1L, PLPPR3,
INPP4B, PPP1R3D, PTPN11, CTDNEP1, INPP5J, TNS2, SSU72L4, PPA1, CPPED1, PTEN, PPP5C, PPM1J, EYA3, PTPRD, SSH2, INPP4A, PTPN13, PLPPR5, NT5C3B, SSH1, RPAP2, LPIN3, IMPA1, THNSL2, CTDP1,
MYH6, ACP6, APTX, DUSP6, DUSP13B, MTM1, NT5C2, MTMR7, MTMR4, PPEF2, PPP4R1, PTPN21, G6PC2, NT5DC4, NT5M, FBP2, CTDSP1, DUSP1, MYH3, ACP4, CAMK2G, INPP1, NT5C1B, PFKFB3, ACP7,
PTK2, PTPN6, PPM1M, PPP1R3E, DUSP18, PLPP4, PTP4A1, PPP3R1, PUDP, SSU72, PPM1L, FIG4, PANK4, SSU72L1, PPM1E, DUSP28, PPM1B, PTPRO, PPP1CC, DUSP29, DUSP8, PFKFB1, IMPA2, NT5DC2, DLG1,
MTMR6, NT5DC3, PPP6C, PNKP, HDDC2, PPP2CB, DUSP19, DXO, PPP2R1A, DUSP15, PTPRJ, DUSP11, PLPPR2, PIP4P1, CTDSPL2, PPM1H, EYA1, PTPRG, CDC14C, NT5C1A, SSU72L3, TIGAR, BPNT1, STYXL2, PTPMT1,
PHLPP1, PPP2CA, SYNJ2, MTMR2, PPP3CC, PTPN7, LPIN1, PPM1G, PPP1CA, CDC25C, RIPK1, ACP2, CTDSPL, PTPRM, PPM1N, EYA4, PTP4A3, PTPRT, PTPRR, PLPP5, PLPP2, FBP1, SGPP2, NANP, SBF1,
UBLCP1, PTPN4, SSU72L6, PTPN18, PIP4P2, PPM1K, PPP3CA, DUSP21, TPTE, MTMR14, CA3, PTPRK, DUSP2, MYH8, ALPG, INPP5B, PFKFB2, ENPP3, PDXP, DUSP4, INPP5K, PLPPR1, ALPI, PHOSPHO2, DUSP7,
HDHD2, DUSP9, PTPN2, PPP2R2A, PGAM5, PPP1R3B, CDC25B, NT5C3A, EPM2A, MTMR3, PTPN5, CDC25A, MINPP1, PTPRN2, UBASH3B, CDKN3, INPP5F, TIMM50, ILKAP, PIKFYVE, NOCT, DUSP13A, DUSP14, PTPRC, PLPPR4,
DUSP3, PDP1, ANGEL1, ATP1A1, PPP4C, LCK, G6PC1, PTPRA, PFKFB4, PLPP6, LHPP, PPM1F, DUSP16, TAB1, BPNT2, DUSP5, PSPH, SSU72L5, DUSP22, PPEF1, PPM1A, PTPRE, PXYLP1, EPHX2, PTPRS,
PTPN14, PP2D1, PPA2, ALPL, OCRL, INPP5E, DUSP23, CDC14A, ACP1, NT5C, SSU72L2, PPP1R3C, INPPL1, PPP1CB, DUSP10, PTPRU, PTPRZ1, MTMR8, INPP5A, PLPP1, RNGTT, CDC14B, PTPRB, G6PC3, LPIN2,
ACP3, PTP4A2, PPP3CB, PALD1, PTPN3, EYA2, PTPRQ, PTPRF, PTPRH, SYNJ1, TPTE2, HTT, PTPN12, DUSP12, PRUNE1, BCKDK, SSH3, PLPP3, PTPDC1, ANGEL2, ALPP, DCPH1, PPM1D, PHLPP2
